DNDI1417268
Homo sapiens, DGIdb

Targets (4):
- NPC1 (NPC intracellular cholesterol transporter 1): DTC
- RAB9A (RAB9A, member RAS oncogene family): DTC
- SMN1 (survival of motor neuron 1, telomeric): DTC
- SMN2 (survival of motor neuron 2, centromeric): DTC
